Organism: Homo sapiens
Source: Probes & Drugs

Targets (8):
- BTK (Bruton tyrosine kinase): covalent
- JAK3 (Janus kinase 3): covalent
- KRAS (KRas proto-oncogene, GTPase): inhibitor; biochemical pActivity 8.22; drug target
- MAP2K4 (mitogen-activated protein kinase kinase 4): covalent
- MAPK1 (mitogen-activated protein kinase 1): covalent
- MELK (maternal embryonic leucine zipper kinase): covalent
- REP: inhibitor; covalent; biochemical pActivity 5.24
- RPS6KA3 (ribosomal protein S6 kinase A3): covalent

Compound: NARLAPREVIR
